avian influenza
Danio rerio, Alliance of Genome Resources disease annotations

An influenza that results in infection located in respiratory tract of humans, domestic and wild birds, has material basis in Influenza A virus (Alphainfluenzavirus influenzae), which is transmitted by contact with infected poultry. At least five strains of avian influenza A viruses (H5N1, H7N3, H7N2, H7N7 and H9N2) are known to cause human infections. The infection has symptom fever, has symptom cough, has symptom sore throat, has symptom muscle aches, has symptom nausea, has symptom diarrhea, has symptom vomiting, has symptom neurologic changes, has symptom pneumonia, and has symptom acute respiratory distress.

Identifier: DOID:4492
Synonyms: Avian Flu; avian influenzas; bird flu; Fowl Plague; influenza in bird; influenza in birds
Parent terms: is a influenza; is a Bird Diseases
Evidence codes: IEA electronic annotation

Associated genes (5):
- ace2 (angiotensin converting enzyme 2): implicated via orthology, IEA based on ACE2 (Hsa)
- ptgs2a (prostaglandin-endoperoxide synthase 2a): implicated via orthology, IEA based on PTGS2 (Hsa)
- mxb (myxovirus (influenza) resistance B): implicated via orthology, IEA based on MX1 (Hsa)
- mxa (myxovirus (influenza) resistance A): implicated via orthology, IEA based on MX1 (Hsa)
- ptgs2b (prostaglandin-endoperoxide synthase 2b): implicated via orthology, IEA based on PTGS2 (Hsa)
